# Betaine Metabolism

Organism: Homo sapiens
Source: SMPDB, Enrichment Map gene sets

Genes (8):
MAT2A, CHDH, BHMT, MTR, PEMT, AHCY, ALDH7A1, MAT2B

Identifier: SMP0000123
